# G protein-coupled serotonin receptor activity

Organism: Drosophila melanogaster
Source: Gene Ontology annotations
Aspect: molecular function
Evidence codes: IBA biological aspect of ancestor; IDA direct assay; IEA electronic annotation; ISS sequence or structural similarity; TAS traceable author statement

Combining with the biogenic amine serotonin and transmitting the signal across the membrane by activating an associated G-protein. Serotonin (5-hydroxytryptamine) is a neurotransmitter and hormone found in vertebrates and invertebrates.

Genes annotated directly (8):
- 5-HT2B (5-hydroxytryptamine (serotonin) receptor 2B): enables, IDA PMID:23817146; IBA; IEA
- TyrRII (Tyramine receptor II): enables, IEA
- 5-HT1B (5-hydroxytryptamine (serotonin) receptor 1B): enables, TAS PMID:11282322; IDA PMID:23817146; IBA; IEA; 1 more
- 5-HT2A (5-hydroxytryptamine (serotonin) receptor 2A): enables, TAS PMID:11282322; IDA PMID:23817146; IBA; ISS PMID:10908591
- TyrR (Tyramine receptor): enables, IEA
- Dop1R1 (Dopamine 1-like receptor 1): enables, IBA
- 5-HT1A (5-hydroxytryptamine (serotonin) receptor 1A): enables, TAS PMID:11282322; IDA PMID:23817146; IBA; IEA; 1 more
- 5-HT7 (5-hydroxytryptamine (serotonin) receptor 7): enables, TAS PMID:11282322; IDA PMID:23817146; IBA; IEA; 1 more

Identifier: GO:0004993
Synonyms: 5-HT receptor; 5-hydroxytryptamine receptor; G protein coupled serotonin receptor activity; G-protein coupled serotonin receptor activity
Parent terms: is a G protein-coupled amine receptor activity
Child terms with annotated genes: Gi/o-coupled serotonin receptor activity (2); Gq/11-coupled serotonin receptor activity (1)
